MKX (mohawk homeobox)
Homo sapiens, ChEA3 tissue library, muscle

Content: genes co-expressed with the factor in samples of this tissue

Co-expressed genes (300):
RGS7BP, OSBPL8, PDE1C, FAM204CP, SNX2P2, RP11-49C9.2, RBMS3, RAPH1, CTD-2127O16.2, COL12A1, SEMA3D, SAMD12, ANKRD36BP1, KLF17P2, DEFB122, CYP51A1, AC006355.3, NUPR1, CFAP97, PRRX1, FAM13B, GOLM2, LIMA1, HSPA8P16, DDR2,
LHX9, DTD2, KCNT2, NBPF14, UFM1, MSMO1, DOCK11, RPS20P20, SPART, TNMD, RP11-136F16.2, RAB11FIP2, SUZ12, PKD2, NBPF19, CGREF1, MTND2P26, CMTM1, ABI3BP, USP53, RTKN2, EEIG2, MTRNR2L5, MORF4L1P7, KERA,
OR4K7P, MARCKS, KCNK2, MTDH, IL26, NBPF20, TAF2, RP2, ITGB8, IARS1, RAD50, FAM27E2, RP11-357J22.1, RP11-463D19.2, TLK1, TBL1XR1, DCAF17, DYNC2H1, ZFC3H1, SQLE, CDC42BPA, C5, MTND1P36, RP11-195C7.3, DSE,
SLC30A1, NAV3, RND3, RP11-310H4.6, EDA2R, GALNT13, C3orf80, SESTD1, SLC71A1, CYBRD1, INSIG1, AZI2, UBTD2, POGLUT3, AC016561.1, KCTD16, FAM9A, HMGN1P24, EID3, THOC2, DIMT1, FGF9, AC240274.1, DAB2, GTF2H1,
TRAM1, GLS, SMIM10, ZBTB41, VSTM4, RAB22A, ARL15, ZFR, WDR44, CSNK1G3, VGLL3, RP11-737O24.3, DRAM1, TTC14, NEK7, AP1AR, HSD17B12, SRPK2, PIEZO2, BCAT1, TCEA1, SHLD2, CEP162, SAMD3, RPL38P3,
RP4-733B9.1, ATL3, VPS26A, PKP4, FKTN, PARD3B, PRPF40A, IPO8, TMX3, PRKD3, CCDC102B, ZMPSTE24, GRAMD2B, MRPL42P6, LPAR1, LRRCC1, PDS5A, C1orf198, GLCE, SLC39A6, EBF1, ARHGAP21, SEC31A, IFT80, XPOT,
RBBP9, BBS9, TMTC3, ADD3, SLC30A6, RP11-170N16.2, SULF1, CCN3, LZTFL1, APPBP2, PAGE5, AKAP11, RP11-467J12.2, BCLAF1, OGN, TTC3, LURAP1L, LCA5, SFRP4, TOPORS, KCND2, EMILIN3, SLC39A9, GFRA1, AEBP2,
DHFR2, ATP11C, SEL1L, TMEM248, MTND4LP9, TXNRD1, CITED1, OMG, OLFML2A, UBXN4, GCG, ZFP69, CDC27, EVI2A, DZIP1, RNASEH2CP1, ZEB2, SLCO4C1, HTR2A, PAPOLA, CHODL, TUBE1, RBBP8, EEA1, PLEKHH2,
SAR1A, ARHGAP20, LHFPL6, CEP120, RP11-301G23.1, SMARCAD1, RPS26, PDCD6IP, SLC5A3, TCF12, COBLL1, PLSCR4, RP11-525G12.1, HEATR5A, FLRT2, SMC4, ASPN, MYO1B, FNDC3B, RCN2, DNAJC13, TRIQK, AIMP1P2, KIF2A, RP4-673D20.6,
FKBP9P1, MYO1D, TMEM26, C1QTNF3, NCOA7, RP11-219A15.1, RAP1B, SMAD5, C11orf87, BOC, STAG1, CD46, FIBIN, IMPACT, GCC2, DCAF12L2, CCDC6, TCEAL7, MOB1A, PHF14, FER, ZNF572, RP3-393P12.1, DPYSL5, BICC1,
CTSO, FAM111A, SOSTDC1, STAM2, ZSCAN12, AHR, AMMECR1, PLP1, ARB2A, SGMS2, NBPF1, SLC10A7, DLEU7, TIMM10B, PLXDC2, FMR1, GLRB, SLC35B4, SLFN5, BARX2, SPIDR, METTL4, WDR11, SLC35A5, GNB4,
RALGPS2, C5orf15, RAB23, TNFRSF11B, ABI1, DCHS2, TXLNA, RP11-12A20.7, DHX15, SPIN1, MAP4K5, ORMDL1, CEP78, MTND6P32, AC005042.2, SGPP1, DOCK1, CBX5P1, EIF5A2, BMP2K, SPIN3, FGF2, EPB41L2, FADS1, DSTNP1
